Chromosome 19
Mus musculus, miEAA, miRBase Chromosomes mature

microRNAs (61):
- mmu-miR-6987-5p
- mmu-miR-101b-3p
- mmu-miR-8091
- mmu-miR-6992-5p
- mmu-miR-8090
- mmu-miR-194-5p
- mmu-miR-6988-3p
- mmu-miR-101b-5p
- mmu-miR-3085-3p
- mmu-miR-192-3p
- mmu-miR-6994-3p
- mmu-miR-3970
- mmu-miR-5136
- mmu-miR-5623-5p
- mmu-miR-12193-3p
- mmu-miR-6995-5p
- mmu-miR-6985-3p
- mmu-miR-6987-3p
- mmu-miR-6995-3p
- mmu-miR-6991-5p
- mmu-miR-146b-5p
- mmu-miR-6984-3p
- mmu-miR-204-3p
- mmu-miR-6989-3p
- mmu-miR-204-5p
- mmu-miR-6992-3p
- mmu-miR-12193-5p
- mmu-miR-192-5p
- mmu-miR-107-3p
- mmu-miR-3085-5p
- mmu-miR-6989-5p
- mmu-miR-6986-3p
- mmu-miR-6993-3p
- mmu-miR-6405
- mmu-miR-6991-3p
- mmu-miR-6986-5p
- mmu-miR-12192-5p
- mmu-miR-6985-5p
- mmu-miR-6984-5p
- mmu-miR-496b
- mmu-miR-1950
- mmu-miR-107-5p
- mmu-miR-5623-3p
- mmu-miR-1192
- mmu-miR-146b-3p
- mmu-miR-3084-5p
- mmu-miR-6993-5p
- mmu-miR-5046
- mmu-miR-194-2-3p
- mmu-miR-3084-3p
- mmu-miR-6990-3p
- mmu-miR-6988-5p
- mmu-miR-6990-5p
- mmu-miR-6407
- mmu-miR-3086-3p
- mmu-miR-6715-5p
- mmu-miR-8092
- mmu-miR-5114
- mmu-miR-3086-5p
- mmu-miR-6994-5p
- mmu-miR-6715-3p
